melphalan
Homo sapiens, Harmonizome dataset GeneRIF Biological Term Annotations

A phenylalanine derivative comprising L-phenylalanine having [bis(2-chloroethyl)amino group at the 4-position on the phenyl ring. (Chemical Entities of Biological Interest Ontology, CHEBI_28876)

Set type: biological term
Association: gene-biological term associations from literature-supported statements describing functions of genes
Measurement: association by literature curation

Genes (19):
- PEPD (peptidase D)
- DEPTOR (DEP domain containing MTOR interacting protein)
- NOTCH1 (notch receptor 1)
- TP73 (tumor protein p73)
- NFKB2 (nuclear factor kappa B subunit 2)
- CDKN2A (cyclin dependent kinase inhibitor 2A)
- TNF (tumor necrosis factor)
- SLC7A5 (solute carrier family 7 member 5)
- ABCB1 (ATP binding cassette subfamily B member 1)
- SLC7A8 (solute carrier family 7 member 8)
- XPA (XPA, DNA damage recognition and repair factor)
- HIF1A (hypoxia inducible factor 1 subunit alpha)
- CALR (calreticulin)
- IL1B (interleukin 1 beta)
- APEX1 (apurinic/apyrimidinic endodeoxyribonuclease 1)
- NFKB1 (nuclear factor kappa B subunit 1)
- BRCA2 (BRCA2 DNA repair associated)
- XAF1 (XIAP associated factor 1)
- GSTP1 (glutathione S-transferase pi 1)
